Transcription factor: Meis3 (Meis homeobox 3)
Species: Mus musculus
Database: DoRothEA, low-confidence levels D and E
Confidence scale: A (highest, curated) to E (lowest, predicted from motifs or co-expression)

Confidence E, positive mode of regulation (1103):
2310022B05Rik 4930550C14Rik 5730409E04Rik A2m A4galt A830018L16Rik Aasdh Abcb9 Abcc1 Abcc9 Abl1 Ablim1 Abr Abraxas1 Acot10 Acot9 Acss1 Acss3 Acta2 Actn1 Acvrl1 Ada Adam10 Adam33 Adamts10
Adamts2 Adamtsl4 Adamtsl5 Adcy2 Adcy3 Adcy5 Add1 Add2 Add3 Adgra2 Adgrd1 Adgre5 Adgrg7 Adgrl1 Adprm Adra2c Adsl Aebp1 Afap1 Afap1l1 Agpat4 Agt Agtrap AI661453 Akna
Aknad1 Akt3 Aldh1a3 Alms1 Amph Anapc16 Angpt1 Angptl2 Ank2 Ankrd13a Ankrd13b Ankrd55 Ankrd61 Anks3 Anpep Antxr2 Antxrl Anxa6 Aox1 Ap1m1 Ap2a1 Ap2a2 Ap2m1 Apbb1 Apol10a
Apol10b Apol11a Apol11b Apol9a Apol9b Arcn1 Arf3 Arfgap2 Arhgap6 Arhgap8 Arhgdib Arhgef10 Arhgef17 Arhgef19 Arhgef25 Arhgef3 Armc9 Arpc1b Atf7ip2 Atp10a Atp8b2 Atxn3 Auts2 Axl B3gnt9
B4galnt1 Baalc Bace2 Basp1 Batf BC049715 Bcat1 Bcl2a1a Bcl2a1b Bcl2a1c Bcl2a1d Bend4 Bend6 Best1 Bgn Bin1 Blk Bmerb1 Bmi1 Bmp1 Bmp10 Bnc2 Bnip3l Boc Brsk1
Btbd16 Btbd19 Btbd3 C1ql1 C1qtnf1 C1ra C1rb C1rl C1s1 C1s2 C2cd4c C3 C6 Cacna1c Cacnb3 Cacng4 Cadm3 Cald1 Calhm2 Calhm5 Camk1 Camk2n1 Camk2n2 Camkk1 Camkk2
Card10 Card14 Card6 Catsperb Cavin1 Cavin3 Cblb Cc2d2b Ccdc171 Ccdc69 Ccdc92 Cchcr1 Ccn4 Ccn6 Ccnd3 Cd209a Cd209b Cd209c Cd209d Cd209e Cd226 Cd248 Cd276 Cd302 Cd72
Cd81 Cd86 Cdc42ep2 Cdc42ep3 Cdc42ep5 Cdh11 Cdh5 Cdk6 Cdr2l Cds1 Cecr2 Celf2 Celf6 Celsr1 Cercam Cers1 Cers5 Cetn1 Cfap300 Cgref1 Chd3 Chga Chmp1b Chrd Chrm4
Chrnb4 Chst1 Chst14 Chst15 Chst3 Chst8 Clcf1 Cldn11 Clec11a Clec2m Clic6 Clip3 Clmp Cln3 Clstn3 Clvs1 Cmtm3 Cmtm7 CN725425 Cnpy4 Cnrip1 Col14a1 Col16a1 Col18a1 Col1a1
Col1a2 Col23a1 Col3a1 Col4a1 Col4a2 Col5a1 Col5a2 Col5a3 Col6a1 Col6a2 Col6a3 Col8a1 Colec12 Commd3 Comp Coprs Coro2b Coro7 Cox10 Cox7a1 Cplx1 Cpt1c Crip1 Crip2 Crispld1
Crispld2 Crmp1 Crtc3 Csf1 Csmd2 Csn1s1 Csnk1g3 Cspg4 Cthrc1 Ctnna2 Ctsk Ctxn1 Cxcl10 Cxcl14 Cyb561 Cyb5d2 Cyb5r3 Cybb Cybc1 Cygb Cyp8b1 Cyth2 Cyth3 D130043K22Rik D430019H16Rik
Dab2 Dact3 Dbn1 Dcaf1 Dchs1 Dclk2 Dcn Ddx3y Defb13 Dennd2a Denr Depdc7 Dgka Dhrs7 Diras1 Disp3 Dlg4 Dlx5 Dmd Dnm1 Dnmt1 Doc2a Doc2b Dok1 Dpm2
Dpysl2 Dpysl3 Dram1 Drd3 Dtna Dtx3 Dusp13 Dzip1 Dzip3 Ebf2 Ebf4 Ece1 Ecel1 Eda2r Eddm3b Ednrb Eef1akmt1 Efemp2 Efhd2 Efs Egfl7 Ehd2 Eif2ak4 Elane Elf4
Elfn1 Elmo1 Eln Elof1 Emc4 Emid1 Emilin1 Emilin2 Eml6 Emp3 Eng Enkd1 Eno2 Epb41l4a Eps8 Eps8l1 Ethe1 Eva1b F7 Fads3 Fam131b Fam20c Fap Fblim1 Fbln1
Fbln2 Fbln5 Fbn1 Fbxl7 Fbxo17 Fbxo24 Fbxw4 Fcgrt Fdft1 Fech Fer1l6 Fermt2 Fes Fez1 Fgd5 Fgfr1 Fhip2b Fhl3 Filip1 Fkbp10 Fli1 Flna Flnc Flywch2 Fmnl3
Fmod Fnbp1l Fndc4 Fos Foxf2 Foxl1 Foxn1 Frmpd3 Fstl1 Fstl3 Fubp3 Fuom Fxyd1 Fyn Fzd7 Gabbr1 Gal Galnt15 Galnt17 Garem2 Garnl3 Gas7 Gask1a Gata4 Gbgt1
Gbp5 Gc Gck Gcnt2 Gcnt3 Gdf1 Gdf11 Gdi1 Gdpd3 Gdpd5 Gfpt2 Ggt5 Gli2 Gli3 Glipr1 Glipr2 Glis2 Glis3 Glp2r Gmfg Gna12 Gnai2 Gng12 Gpbar1 Gpr161
Gpr162 Gpr173 Gpr176 Gpr6 Gpsm1 Gpsm3 Gpx3 Gramd1a Gramd2a Grb10 Greb1l Grik5 Grin2a Grin2d Gsn Gucy1a1 Gypc H13 H2bc14 Habp4 Hcls1 Hcrt Hdac7 Hdac9 Hdx
Hepacam Heph Heyl Hhipl1 Hic1 Hk3 Hnrnpl Hoxb13 Hpn Hs3st2 Hsd17b14 Hsh2d Hspa12b Hspa1a Hspa1b Hspb6 Hspb7 Htr3a Htra3 Icam5 Id3 Ifitm1 Ifitm2 Ifitm3 Ifitm6
Ifitm7 Igf1 Igfbp2 Igfbp4 Igfbp7 Igsf6 Il15ra Il1b Il1f10 Il1r1 Il21 Il23r Il4i1 Inmt Ipo8 Irag1 Irak3 Islr2 Itga11 Itga5 Itga7 Itgb1bp1 Itm2c Itpr3 Jam3
Jph3 Kank2 Kank3 Kbtbd13 Kcnd1 Kcne4 Kcnh2 Kcnip3 Kcnj8 Kcnn2 Kcns1 Kcns2 Kctd10 Kctd17 Kif17 Kif7 Kirrel1 Klhl29 Klre1 Klrh1 Klri1 Klri2 Klrk1 Kpnb1 Krt23
Krtap11-1 Krtdap Ksr1 Lama2 Lamb1 Lamp2 Larp6 Larp7 Layn Lbh Ldlrad3 Leap2 Lgi2 Lhfp Lhfpl4 Lhx6 Lilra5 Lilra6 Limd2 Lin54 Lmnb1 Lmo7 Lonrf1 Lox Loxl1
Loxl3 Lpar1 Lrp1 Lrp3 Lrrc10 Lrrc32 Lrrc74a Lrrn4cl Lrtm1 Ltbp4 Luzp1 Ly86 Lyg1 Lyl1 Map1a Map1b Map2k5 Map3k12 Map7d3 Mapk11 Mapk12 Marveld1 Mbd1 Mbtps1 Mcrip1
Mcts1 Mcub Mdc1 Mdfi Mdk Medag Mefv Megf6 Mettl9 Mfap2 Mfge8 Mfng Mgat1 Mgp Micall2 Midn Mlh1 Mllt1 Mllt11 Mmp14 Mmp17 Mmp19 Mmp2 Mmp9 Mnat1
Mon1b Moxd1 Mpp2 Mprip Mpv17 Mpzl1 Mras Mrc2 Mrgprf Mrln Mrpl53 Mrtfa Msi2 Msrb3 Msx1 Mtcl2 Mtor Mtres1 Mtss2 Mvp Mxd1 Mxra8 Myadm Myh9 Myo1a
Myo5b N4bp2l2 Naaladl1 Nacad Nampt Nat14 Nat8 Nat8f1 Nat8f2 Nat8f3 Nat8f4 Nat8f5 Nat8f6 Nat8f7 Nbl1 Ncs1 Ndn Ndufa6 Ndufa9 Nenf Nes Neto2 Nf1 Nfatc1 Nfatc4
Ngf Ngfr Niban2 Nid1 Nlgn2 Nlrc5 Nnmt Nol4 Nono Nosip Nova2 Npas2 Npr1 Nprl2 Nr2f1 Nrsn2 Nsmf Ntng1 Ntng2 Nubp2 Nudt10 Nudt11 Numbl Nup62 Oas1a
Oas1b Oas1c Oas1d Oas1e Oas1f Oas1g Oas1h Olfm1 Olfml3 Omp Or52n1 Osbpl5 Osr1 Osr2 P3h1 P3h3 P4ha3 Palm Pappa Papss2 Parvb Patj Paxbp1 Pbx3 Pcbp3
Pcbp4 Pcdha11 Pcdha4 Pcdhb2 Pcgf2 Pcmtd1 Pcolce Pcsk1 Pde1a Pde2a Pde4a Pdgfra Pdgfrb Pdlim4 Pdlim7 Pdpn Pdzd4 Pear1 Pgghg Pgpep1l Phc2 Pheta2 Phf21b Phf8 Phlda3
Phldb1 Phyhip Pi4ka Piezo1 Pik3cb Pip4k2a Pip5k1c Pira2 Pirb Pkdcc Pkig Pkn1 Pkn3 Pla2g2a Pla2g4b Pla2g5 Plat Plau Plekha4 Plekhg2 Plekho1 Plekho2 Plod3 Plpp1 Plpp7
Plppr2 Pltp Plxnd1 Pmp22 Pnma2 Pnma8b Podn Podnl1 Poglut2 Pole2 Pole3 Pou2f2 Ppib Ppp1r11 Ppp1r12c Ppp1r14a Ppp3cb Praf2 Prcd Prdm9 Prelp Prg4 Prickle2 Prkar1a Prkd1
Prlr Prmt2ip Procr Pros1 Prps2 Prr16 Prr29 Prr5 Prrx2 Prxl2c Psmb2 Ptcra Ptger2 Ptgfrn Ptgir Ptgis Ptk7 Ptprs Pttg1ip Pxdc1 Pxdn Pxn Rab11fip3 Rab13 Rab14
Rab31 Rab34 Rab36 Rab3il1 Rab42 Rabac1 Rad51d Ramp2 Rangrf Rasa3 Rasip1 Rasl12 Rbbp8nl Rbm18 Rbm28 Rbpms Rcn3 Reck Rell2 Rem1 Retn Retreg3 Rev1 Rexo4 Rftn1
Rfx4 Rgma Rgs10 Rgs20 Rgs3 Rhbdf1 Rhbdl3 Rhoc Rin3 Ripk3 Ripor1 Ripor3 Rmc1 Rnf112 Rnf213 Rnf41 Ror2 Rp9 Rpp25 Rras Rrp12 Rspo3 Rsu1 Rtl5 Rtl8a
Rtl8b Rtl8c Rtn2 Rtn4rl2 Rundc3a Runx1 S100a11 S1pr2 Samd11 Sbf2 Scaper Scara3 Scarf2 Scn1b Scn3b Sdc3 Sec16a Sel1l2 Sema5b Sema6b Septin11 Septin5 Serpinf1 Serping1 Sertad1
Sestd1 Setd3 Sez6l2 Sf1 Sfxn3 Sh2d3c Sh3pxd2b Sh3rf3 Shank1 Shank3 Shisa5 Shisal1 Shq1 Sidt2 Sipa1 Sirt3 Sirt6 Skp2 Slc15a3 Slc16a2 Slc1a5 Slc26a10 Slc35a4 Slc37a4 Slc39a13
Slc43a3 Slc45a1 Slc49a3 Slc5a5 Slc5a7 Slc6a2 Slc9a1 Slit3 Slpi Smim3 Smim8 Smpx Snapc2 Sned1 Snrpa Snx29 Soat1 Sobp Sod3 Sorbs3 Sorcs2 Sox3 Sparc Speg Spg11
Spidr Spire2 Spock1 Spon1 Spon2 Spopl Spry1 Sptlc1 Src Srgap2 Srpx Srpx2 Srrm3 Ss18l1 Ssbp4 Ssc5d Ssh1 St3gal2 St6galnac4 St6galnac6 St8sia5 Stab1 Stat5a Stat5b Sting1
Stk32c Stmn3 Stoml1 Ston1 Stpg1 Sucla2 Sulf2 Sv2a Svep1 Syce3 Syde1 Syn2 Syne3 Syngap1 Synrg Syt11 Sytl4 Tacc1 Taf3 Tafa2 Tafa5 Tagln Tal1 Tasor2 Tat
Tbc1d1 Tbc1d10b Tbxa2r Tceal3 Tceal5 Tceal6 Tceal9 Tcf21 Tcf7l1 Tcf7l2 Tcn2 Tead2 Tead3 Tex10 Tfpi Tfr2 Tgfb1 Tgfb1i1 Tgfbr2 Tgif1 Thbs2 Themis2 Thpo Thrsp Tie1
Timp1 Timp2 Tlcd3a Tle2 Tln1 Tlnrd1 Tlr4 Tm6sf2 Tmc1 Tmed3 Tmem121 Tmem174 Tmem176a Tmem176b Tmem200b Tmem204 Tmem213 Tmem240 Tmem255b Tmem266 Tmem59l Tmem63b Tmem98 Tmprss11d Tmprss11f
Tnfaip8l3 Tnfrsf21 Tns2 Top2a Tpbg Tpra1 Tpst1 Trabd2b Tram2 Trib2 Trim33 Trim46 Trim9 Trip6 Trmt10a Trp53i11 Tsfm Tshz3 Tsku Tspan4 Ttr Tubb3 Tubgcp5 Twist1 Twist2
Ubp1 Ubqln2 Ubxn11 Ubxn2a Unc79 Uri1 Usp11 Usp35 Vamp5 Vcan Vgll3 Vgll4 Vim Vps16 Vstm2l Vwa1 Wasf1 Wbp1l Wdfy3 Wdfy4 Wdr25 Wdr54 Wfs1 Whrn Wnt16
Wscd1 Wwp2 Xlr5a Xlr5b Xlr5c Xpnpep2 Yae1d1 Zbp1 Zbtb47 Zbtb8a Zbtb8b Zc3h12a Zcchc24 Zdhhc15 Zeb1 Zfand3 Zfp383 Zfp385a Zfp408 Zfp503 Zfp655 Zfp78 Zfp800 Zfta Zfx
Zscan25 Zyx Zzef1
